succinate-CoA ligase (ADP-forming) activity
Mus musculus, Gene Ontology annotations

Catalysis of the reaction: ATP + succinate + CoA = ADP + succinyl-CoA + phosphate.

Identifier: GO:0004775
Parent terms: is a succinate-CoA ligase activity
Aspect: molecular function
Evidence codes: IBA biological aspect of ancestor; IEA electronic annotation; IMP mutant phenotype; ISO sequence orthology

Genes annotated directly (2):
- Suclg1 (succinate-CoA ligase, GDP-forming, alpha subunit): contributes to, IMP (part of tricarboxylic acid cycle; occurs in mitochondrial matrix) PMID:24271779; IMP PMID:27496549 | enables, IEA; ISO
- Sucla2 (succinate-Coenzyme A ligase, ADP-forming, beta subunit): contributes to, IMP (part of tricarboxylic acid cycle; occurs in mitochondrial matrix) PMID:24271779; IMP PMID:27496549 | enables, IEA; ISO

Shown not to apply (1):
- Suclg2 (succinate-Coenzyme A ligase, GDP-forming, beta subunit): enables, IBA
